Organism: Sus scrofa
Source: Gene Ontology annotations
Aspect: molecular function
Evidence codes: IEA electronic annotation

Genes annotated directly (2):
- PCYOX1 (prenylcysteine oxidase 1): enables, IEA
- PCYOX1L (prenylcysteine oxidase 1 like): enables, IEA

Further genes annotated to more specific terms (9):
- ERO1A (endoplasmic reticulum oxidoreductase 1 alpha)
- ERO1B (endoplasmic reticulum oxidoreductase 1 beta)
- GFER (growth factor, augmenter of liver regeneration)
- P4HB (prolyl 4-hydroxylase subunit beta)
- QSOX1 (quiescin sulfhydryl oxidase 1)
- QSOX2 (quiescin sulfhydryl oxidase 2)
- SELENBP1 (selenium binding protein 1)
- SUMF1 (sulfatase modifying factor 1)
- SUOX (sulfite oxidase)

GO term: oxidoreductase activity, acting on a sulfur group of donors, oxygen as acceptor
Catalysis of an oxidation-reduction (redox) reaction in which a sulfur-containing group acts as a hydrogen or electron donor and reduces oxygen.
Identifier: GO:0016670
Synonyms: oxidoreductase activity, acting on sulphur group of donors, oxygen as acceptor
Parent terms: is a oxidoreductase activity, acting on a sulfur group of donors
Child terms with annotated genes: prenylcysteine oxidase activity (2); sulfite oxidase activity (1); thiol oxidase activity (6); methanethiol oxidase activity (1); formylglycine-generating oxidase activity (1)
